Organism: Mus musculus
Source: MSigDB 2026.2.Mm, GO molecular function

Members (43):
- Abca4 (ATP-binding cassette, sub-family A member 4)
- Adh4 (alcohol dehydrogenase 4 (class II), pi polypeptide)
- Adh7 (alcohol dehydrogenase 7 (class IV), mu or sigma polypeptide)
- Akr1b10 (aldo-keto reductase family 1, member B10)
- Akr1b8 (aldo-keto reductase family 1, member B8)
- Aldh1a2 (aldehyde dehydrogenase family 1, subfamily A2)
- Coq9 (coenzyme Q9)
- Crabp1 (cellular retinoic acid binding protein I)
- Crabp2 (cellular retinoic acid binding protein II)
- Cyp26a1 (cytochrome P450, family 26, subfamily a, polypeptide 1)
- Cyp26b1 (cytochrome P450, family 26, subfamily b, polypeptide 1)
- Cyp26c1 (cytochrome P450, family 26, subfamily c, polypeptide 1)
- Cyp2w1 (cytochrome P450, family 2, subfamily w, polypeptide 1)
- Fabp5 (fatty acid binding protein 5, epidermal)
- Igf2r (insulin-like growth factor 2 receptor)
- Lcn12 (lipocalin 12)
- Lcn5 (lipocalin 5)
- Lrat (lecithin-retinol acyltransferase (phosphatidylcholine-retinol-O-acyltransferase))
- Nr2f2 (nuclear receptor subfamily 2, group F, member 2)
- Opn3 (opsin 3)
- Opn4 (opsin 4 (melanopsin))
- Opn5 (opsin 5)
- Or1j21 (olfactory receptor family 1 subfamily J member 21)
- Or6e1 (olfactory receptor family 6 subfamily E member 1)
- Ptgds (prostaglandin D2 synthase (brain))
- Rabggtb (Rab geranylgeranyl transferase, b subunit)
- Rara (retinoic acid receptor, alpha)
- Rbp1 (retinol binding protein 1, cellular)
- Rbp2 (retinol binding protein 2, cellular)
- Rbp3 (retinol binding protein 3, interstitial)
- Rbp4 (retinol binding protein 4, plasma)
- Rbp7 (retinol binding protein 7, cellular)
- Rgr (retinal G protein coupled receptor)
- Rho (rhodopsin)
- Rlbp1 (retinaldehyde binding protein 1)
- Rxra (retinoid X receptor alpha)
- Serpina5 (serine (or cysteine) peptidase inhibitor, clade A, member 5)
- Ugt1a1 (UDP glucuronosyltransferase 1 family, polypeptide A1)
- Ugt1a2 (UDP glucuronosyltransferase 1 family, polypeptide A2)
- Ugt1a5 (UDP glucuronosyltransferase 1 family, polypeptide A5)
- Ugt1a7c (UDP glucuronosyltransferase 1 family, polypeptide A7C)
- Ugt1a8 (UDP glucuronosyltransferase 1 family, polypeptide A8)
- Ugt1a9 (UDP glucuronosyltransferase 1 family, polypeptide A9)

Gene set: GOMF_ISOPRENOID_BINDING
isoprenoid binding
Exact source: GO:0019840
